# Ewing sarcoma

Organism: Homo sapiens
Source: Human Phenotype Ontology gene annotations

A malignant tumor of the bone which always arises in the medullary tissue, occurring more often in cylindrical bones.

Genes with this phenotype in their diseases (4):
- BRD4 (bromodomain containing 4): NUT midline carcinoma (ORPHA:443167, frequent)
- EWSR1 (EWS RNA binding protein 1): Ewing sarcoma (OMIM:612219)
- NUTM1 (NUT midline carcinoma family member 1): NUT midline carcinoma (ORPHA:443167, frequent)
- RB1 (RB transcriptional corepressor 1): hereditary retinoblastoma (OMIM:180200)

Identifier: HP:0012254
Synonyms: Ewing's sarcoma
Parent terms: is a Sarcoma
